Organism: Bos taurus
Source: Gene Ontology annotations
Aspect: biological process
Evidence codes: IEA electronic annotation

Genes annotated directly: involved in, IEA (4):
VAT1, OSBPL5, PRELID3B, STARD7

GO term: intermembrane phospholipid transfer
The transport of phospholipids between membranes in which a phospholipid molecule is transported through an aqueous phase from the outer leaflet of a donor membrane to the outer leaflet of an acceptor membrane.
Identifier: GO:0120010
Parent terms: is a phospholipid transport; is a intermembrane lipid transfer
